negative regulation of cell chemotaxis to fibroblast growth factor
Rattus norvegicus, Gene Ontology annotations

Any process that stops, prevents or reduces the frequency, rate or extent of cell chemotaxis to fibroblast growth factor.

Identifier: GO:1904848
Synonyms: down regulation of cell chemotaxis to fibroblast growth factor; down-regulation of cell chemotaxis to fibroblast growth factor; downregulation of cell chemotaxis to fibroblast growth factor
Parent terms: is a negative regulation of cell migration; is a negative regulation of chemotaxis; is a negative regulation of cellular response to growth factor stimulus; is a regulation of cell chemotaxis to fibroblast growth factor
Regulates: negatively regulates cell chemotaxis to fibroblast growth factor
Child terms with annotated genes: negative regulation of endothelial cell chemotaxis to fibroblast growth factor (4)
Aspect: biological process
Evidence codes: ISO sequence orthology

Genes annotated directly (1):
- Mir16-2 (microRNA 16-2): involved in, ISO

Further genes annotated to more specific terms (3):
- Cxcl13 (C-X-C motif chemokine ligand 13)
- Mir322 (microRNA 322)
- Mir322-2 (microRNA mir-322-2)
